Organism: Homo sapiens
Source: ChEA3 tissue library, other lower GI
Content: genes co-expressed with the factor in samples of this tissue

Co-expressed genes (300):
RP1-19N1.1, OR4K14, NDUFA5P5, SLC25A6P6, PPIAP21, HMGN1P18, PPIAP25, RPL21P42, FAM90A28P, RPL21P127, GOT1L1, OR4F7P, ELOCP22, AC005102.1, CTD-2320J21.1, CBLL2, CCDC92B, SMARCE1P2, PPP3R2, PPIAP16, PPIAP28, RP13-580B18.1, COX5BP7, AC093166.1, RP11-367G18.2,
RP11-540B6.2, RP1-303A1.1, RP11-794C22.2, RPL7P33, CDC42P1, CTD-3193K9.1, RP11-456J20.1, RP13-488H8.1, RP11-256G5.1, RP11-885L14.1, RP11-554D14.2, PSAT1P1, TUBAP1, RPL21P121, RPS15AP38, RPL12P8, PPIAP31, RP11-342F17.2, RP13-225O21.5, CRYBA1, CD1B, EIF4A1P5, RPL21P13, CNTD1, ZNF652P1,
ADGRF5P1, BIN2P1, P2RX6P, ASS1P2, FAM9A, EIF4BP2, PSMC1P6, NACA2, RP11-667F9.1, RP5-1174J21.2, RPS26P55, RAB43P1, ESPNP, TRAF6P1, EEF1A1P33, APOC4, RP11-420K10.1, PRAMEF19, RP11-330L19.1, RP11-426L16.10, TSPYL6, ARID3C, QRFPR, RPS24P16, SMARCE1P1,
HNRNPA1P71, AC012501.3, RP11-513D4.1, RPL24P8, CXCL13, RP11-474G23.1, RP11-252I14.2, RP11-146N23.1, AP000620.1, RPS4XP7, ALOX15B, CST11, RP11-80I15.1, RPS4XP8, BIRC7, RP11-118H4.1, RP11-57C19.2, RP11-638I8.1, RPS27AP2, RPL35P9, RP11-136C24.3, IGHEP2, WBP11P1, RPL26P37, RP11-472B18.1,
CYCSP10, AC017035.2, RPS10P27, KRT85, RP11-397P13.7, RPL12P10, GDF3, CD1E, GAPDHP68, HOXD8, RPL14P3, RP11-201O14.1, RPL17P49, BTF3P2, RP11-170M17.2, RPL21P107, HAUS6P3, RP11-927P21.7, RP11-234N17.1, HIVEP3, RP3-391O22.3, MTCO1P18, TAS1R3, RP11-734J24.1, CTD-3035D6.1,
RPL17P33, TH, RPS4XP17, RPL7P52, CTA-313A17.3, RP11-193H5.7, OR7E125P, CLEC9A, PROK1, PANK4, RPL21P28, CTD-2207O23.10, CHCHD2P8, RPL36A, WBP1LP2, A4GNT, RP11-57K17.1, IGHVIII-20-2, RPL21P131, AC104131.1, RP11-680H20.1, SPDYE21, CTD-2183H9.3, TRGV11, MTND2P38,
RP11-269M20.2, H2AZP1, CTD-2207O23.3, RP11-313M3.1, PIGFP2, IL9, ASH2L, RPS4XP13, RP11-700P18.2, AC024082.3, RP11-356M20.2, RPL29P12, RPSAP61, AC105052.1, DEFB133, TSBP1, KCTD17, RP11-345J13.1, NIFKP7, AC063976.1, MTCO2P4, EEF1B2P3, TMEM50B, CNTNAP4, FCF1P9,
RPS6P22, KCTD9P3, OR11I1P, RPL3P2, KIFAP3, C8orf58, MYD88, ZEB2P1, MTATP6P13, EEF1GP1, ADGRB1, RP11-449D8.3, ATP6V1G1P7, VSTM2L, PITPNA, RPRM, CCDC184, RPL3P3, ARF4P4, MTND6P15, TRAJ51, AC004813.1, AC005488.11, NR1H5P, NKD2,
STARD6, SCFD2, AC018696.4, CH17-333M13.2, SSX6P, ANXA2P1, STAC2, RP11-118F2.2, LAG3, CIAPIN1, ARPP21, CTD-2186M15.1, RHEBP3, CFC1, RP11-630I5.1, IGFALS, ELOVL3, SUSD3, CCL26, FTH1P9, MTND5P20, UCP1, RP11-481K16.2, RP11-408P14.1, GNG4,
ADRB1, NTN3, DEFB126, RP11-349N19.2, FAM171A2, RP11-62C3.8, RP11-61L23.2, BTF3P11, TMEM167AP1, RPL22P19, RP11-211N8.3, RPL22L1, SRRM5, RP11-277E18.2, MTATP6P18, AC112229.6, HBE1, DDX3P1, ARPC3P5, RPL37A, HNRNPA1P36, RIMKLBP2, POTEJ, C19orf12, PRDX3P3,
TRGC1, AC006014.8, RPL7P43, RPS4XP15, XXBAC-BPG248L24.12, AC011742.5, RP11-777J24.1, CHRNA2, ASPHD1, STEAP1, TXNDC12, RP11-280O24.3, NUS1, ZNF485, Z95114.7, RPS2P1, SIRT4, HSPB2, EIF3EP1, ELL, DPRXP2, RP11-18O15.1, HYAL3, RP11-745A24.3, MAB21L1,
FAM228A, DNAJC19P9, MTCO2P29, RP11-64K7.1, RP11-395B20.2, GNAO1, RP13-492C18.2, NIFKP3, TMEM200B, FAM78B, CTD-2287O16.3, OGFOD1P1, FGF5, ANKRD20A11P, AC006539.2, GASK1A, RP4-592A1.4, AC079834.1, NR1D1, RP11-392P7.1, RP11-449H3.1, RPL7P13, RP11-267J23.1, RP11-571F15.2, HOXD11

Transcription factor: NR0B1 (nuclear receptor subfamily 0 group B member 1)
